# Agenesis of maxillary incisor

Organism: Homo sapiens
Source: Human Phenotype Ontology gene annotations

Genes with this phenotype in their diseases (2):
- RIPK4 (receptor interacting serine/threonine kinase 4): CHAND syndrome (ORPHA:1401, frequent)
- ADAMTS15 (ADAM metallopeptidase with thrombospondin type 1 motif 15): arthrogryposis, distal, type 12 (OMIM:620545, 1/5)

Further genes annotated to more specific terms (18):
- EDARADD (EDAR associated via death domain)
- WNT10A (Wnt family member 10A)
- ERCC3 (ERCC excision repair 3, TFIIH core complex helicase subunit)
- IRF6 (interferon regulatory factor 6)
- BLM (BLM RecQ like helicase)
- TGFA (transforming growth factor alpha)
- LRP6 (LDL receptor related protein 6)
- BCOR (BCL6 corepressor)
- EIF4A3 (eukaryotic translation initiation factor 4A3)
- SUMO1 (small ubiquitin like modifier 1)
- GREM2 (gremlin 2, DAN family BMP antagonist)
- PAX9 (paired box 9)
- FGFR1 (fibroblast growth factor receptor 1)
- MSX1 (msh homeobox 1)
- NAA10 (N-alpha-acetyltransferase 10, NatA catalytic subunit)
- WNT10B (Wnt family member 10B)
- B3GLCT (beta 3-glucosyltransferase)
- EDA (ectodysplasin A)

Identifier: HP:0200160
Synonyms: Failure of development of maxillary incisor; Failure of development of upper incisor
Parent terms: is a Agenesis of incisor
Child terms with annotated genes: Agenesis of maxillary lateral incisor (18)
